Structure: body wall
Species: Brugia malayi
Database: WormBase anatomy annotations
Description: exterior tube of two concentric tubes that make up the body, includes the epidermal cells and the attached neurons and muscles.
Identifier: WBbt:0005742
Parent terms: is a body region

Genes expressed here: enriched, WBPaper00048706 (113):
- Bm9021 (Nematode cuticle collagen N-terminal domain containing protein)
- Bm7873 (Glycogen synthase, putative)
- Bma-ace-3 (Carboxylesterase family protein)
- Bm7614 (Uncharacterized protein)
- Bm14013 (Mak16 protein)
- Bma-tre-1 (Trehalase family protein)
- Bma-dlat-1 (dihydrolipoamide S-acetyltransferase, putative)
- Bm4533 (OV39 antigen (Fragment)-like)
- Bma-cpna-2 (Copine family protein;Uncharacterized protein)
- Bm2383 (cadmium-inducible lysosomal protein CDR-5, putative)
- Bm10143 (Uncharacterized protein)
- Bm11276 (Leucine Rich Repeat family protein)
- Bm9044 (Uncharacterized protein)
- Bma-far-1 (BM20, putative)
- Bm3285 (Zinc finger in N-recognin family protein)
- Bm10159 (Uncharacterized protein)
- Bm5528 (1,4-alpha-glucan branching enzyme, putative)
- Bm11071 (Nematode cuticle collagen N-terminal domain containing protein)
- Bm2854 (Nematode cuticle collagen N-terminal domain containing protein)
- Bm3610 (Core-2/I-Branching enzyme family protein)
- Bma-ptr-13 (protein C24B5.3, putative)
- Bma-cnt-2 (GTP-ase activating protein for Arf containing protein)
- Bma-clik-1 (Uncharacterized protein)
- Bm7246 (Tropomyosin family protein;Uncharacterized protein)
- Bma-mup-4 (EGF-like domain containing protein)
- Bm11095 (Cuticle collagen C09G5.5, putative)
- Bma-unc-15 (Paramyosin, putative;Uncharacterized protein)
- Bma-msra-1 (Peptide methionine sulfoxide reductase family protein)
- Bma-rom-5 (Rhomboid family protein)
- Bma-agl-1 (Amylo-alpha-1,6-glucosidase family protein)
- Bm2042 (Uncharacterized protein;oxidoreductase, aldo/keto reductase family protein)
- Bma-nuo-6 (uncharacterized protein)
- Bma-ceh-8 (Homeobox domain containing protein)
- Bma-lec-5 (Galactoside-binding lectin family protein)
- Bma-mlc-3 (Uncharacterized protein)
- Bma-kynu-1 (FLYWCH zinc finger domain containing protein;Uncharacterized protein)
- Bma-ketn-1 (Prion-like-, putative)
- Bm6349 (Uncharacterized protein)
- Bma-cpna-1 (Copine family protein)
- Bm2291 (Uncharacterized protein)
- Bm7866 (Uncharacterized protein)
- Bm3307 (myosin heavy chain B (MHC B), putative)
- Bm2821 (cuticlin 1 precursor, putative)
- Bm3748 (uncharacterized protein)
- Bm7894 (Nematode cuticle collagen N-terminal domain containing protein)
- Bm7540 (Troponin family protein)
- Bma-epg-8 (Uncharacterized protein)
- Bm6219 (Immunoglobulin I-set domain containing protein)
- Bm6015 (Dehydrogenases, short chain protein 30, putative)
- Bm7893 (Uncharacterized protein)
- Bm3063 (l01289 long form, putative)
- Bm2092 (Immunoglobulin I-set domain containing protein)
- Bm9238 (actin 2, putative)
- Bma-cpt-1 (Choline/Carnitine o-acyltransferase family protein)
- Bma-gsy-1 (Glycogen synthase, putative)
- Bm4273 (Sodium:solute symporter family protein)
- Bm5685 (putative 19.4 kDa protein T09A5.5 in chromosome III, putative)
- Bm6991 (Pyridoxal-dependent decarboxylase conserved domain containing protein)
- Bm5273 (cuticlin 1 precursor, putative)
- Bm7002 (Uncharacterized protein;phosphorylase B kinase beta regulatory chain, putative)
- Bm1781 (Uncharacterized protein)
- Bma-dhs-2.5 (oxidoreductase, short chain dehydrogenase/reductase family protein)
- Bma-dpy-22 (uncharacterized protein)
- Bm7815 (Uncharacterized protein)
- Bma-col-14 (Cuticle collagen 14, putative)
- Bm6018 (uncharacterized protein)
- Bm11307 (putative 99.0 kDa protein C05D11.8 in chromosome III, putative)
- Bm9036 (Trypsin-like protease protein 5, putative)
- Bm6377 (DNA polymerase family B containing protein;Uncharacterized protein)
- Bma-nuo-1 (NADH-ubiquinone oxidoreductase 51 kDa subunit, mitochondrial precursor, putative;Uncharacterized protein)
- Bm5143 (transporter, putative)
- Bma-rhgf-1 (RhoGEF domain containing protein)
- Bma-algn-11 (glycosyl transferase, group 1 family protein)
- Bm5086 (actin 1, putative)
- Bm2199 (phosphorylase B kinase alpha regulatory chain, putative)
- Bm6766 (NADH-ubiquinone oxidoreductase 39 kDa subunit, mitochondrial precursor, putative)
- Bma-dgk-1 (diacylglycerol kinase, putative)
- Bma-plc-4.2 (Phosphatidylinositol-specific phospholipase C, X domain containing protein)
- Bm5163 (Adenylate and Guanylate cyclase catalytic domain containing protein)
- Bma-gck-4 (Protein kinase domain containing protein;Uncharacterized protein)
- Bm4284 (Troponin T, putative)
- Bma-col-99 (collagen protein 99, putative)
- Bm8043 (Cuticle collagen 7 precursor, putative)
- Bm2798 (29kDa protein from Anisakis simplex, putative;Uncharacterized protein)
- Bma-zyg-11 (Leucine Rich Repeat family protein)
- Bm9941 (Nematode cuticle collagen N-terminal domain containing protein;Uncharacterized protein)
- Bm11024 (Collagen triple helix repeat)
- Bm10863 (Tudor domain containing protein 1, putative)
- Bma-tyr-2.2 (putative tyrosinase-like protein C02C2.1 in chromosome III, putative)
- Bma-let-721.1 (putative electron transfer flavoprotein-ubiquinone oxidoreductase,mitochondrial precursor, putative)
- Bma-ptrn-1 (Prion-like-, putative)
- Bm220 (Uncharacterized protein)
- Bma-pygl-1 (carbohydrate phosphorylase, putative)
- Bma-dhs-2.6 (oxidoreductase, short chain dehydrogenase/reductase family protein)
- Bm6727 (RAS-like GTP-binding protein RhoA, putative)
- Bm4285 (Rap/ran-GAP family protein;Uncharacterized protein)
- Bma-catp-1 (conserved hypothetical protein,hypothetical protein)
- Bma-ubc-25 (ubiquitin-conjugating enzyme E2Q, putative)
- Bma-prx-5.1 (TPR Domain containing protein;Uncharacterized protein)
- Bm3157 (conserved hypothetical protein,hypothetical protein)
- Bma-mat-2 (meiotic check point regulator protein, putative)
- Bm6544 (Uncharacterized protein)
- Bma-aatf-1 (Bm7110, isoform d)
- Bm4461 (Glycogenin-1, putative)
- Bm13752 (glutamine synthetase, putative)
- Bm6504 (O-methyltransferase, putative)
- Bm12980 (Uncharacterized protein)
- Bma-dhs-2.2 (oxidoreductase, short chain dehydrogenase/reductase family protein)
- Bma-hsp-17 (Uncharacterized protein;small heat shock protein, putative)
- Bma-pqn-22 (Uncharacterized protein;uncharacterized protein)
- Bm4637 (Salivary glue protein Sgs-3 precursor, putative)
- Bm7074 (Uncharacterized protein)
- Bm7881 (Uncharacterized protein)
